# pancreatic insufficiency-anemia-hyperostosis syndrome

Organism: Homo sapiens
Source: GenCC gene-disease validity submissions

Genes (1):
- COX4I2 (cytochrome c oxidase subunit 4I2): supportive (autosomal recessive, Orphanet)

Identifier: MONDO:0012992
